Organism: Homo sapiens
Source: GenCC gene-disease validity submissions

Genes (7):
- IPO8 (importin 8): supportive (autosomal dominant, Orphanet) PMID:34010605
- SMAD2 (SMAD family member 2): strong (autosomal dominant, Genomics England PanelApp); supportive (autosomal dominant, Orphanet) PMID:29392890 PMID:31000321
- SMAD3 (SMAD family member 3): supportive (autosomal dominant, Orphanet) PMID:29392890 PMID:31000321
- TGFB2 (transforming growth factor beta 2): supportive (autosomal dominant, Orphanet) PMID:24440784 PMID:25163805
- TGFB3 (transforming growth factor beta 3): limited (autosomal recessive, Ambry Genetics); supportive (autosomal dominant, Orphanet) PMID:26184463 PMID:29392890
- TGFBR1 (transforming growth factor beta receptor 1): definitive (autosomal dominant, ClinGen) PMID:8242743 PMID:15731757; supportive (autosomal dominant, Orphanet) PMID:15731757 PMID:16928994
- TGFBR2 (transforming growth factor beta receptor 2): supportive (autosomal dominant, Orphanet) PMID:15731757 PMID:16928994

Disease: Loeys-Dietz syndrome
Identifier: MONDO:0018954
